H4C1 (Homo sapiens): relations recorded in curated interaction databases (part 1 of 3)

H4C1 interacts with AAAS (BioGRID) [PMID 30804502]; AAR2 (BioGRID) [PMID 28515276]; AATF (BioGRID) [PMID 30804502, 31363146]; ABCC1 (BioGRID) [PMID 30804502]; ABCF2 (BioGRID) [PMID 30804502]; ABRAXAS1 (BioGRID) [PMID 30804502]; ACACB (IntAct/BioGRID) [PMID 28514442]; ACD (BioGRID) [PMID 30804502]; ACE (IntAct) [PMID 24502978]; ACE2 (BioGRID) [PMID 36057605]; ACIN1 (BioGRID) [PMID 30804502]; ACOT7 (IntAct) [PMID 24502978]; ACSBG1 (IntAct) [PMID 24502978]; ACSL3 (BioGRID) [PMID 30804502]; ACTA1 (BioGRID) [PMID 30804502]; ACTB (BioGRID) [PMID 30804502]; ACTG1 (BioGRID) [PMID 23160995, 30804502]; ACTL6A (BioGRID) [PMID 30804502]; ACTL8 (BioGRID) [PMID 30804502]; ACTN2 (IntAct/BioGRID) [PMID 25910212]; ACTR5 (IntAct/BioGRID) [PMID 27248496, 29643506, 30804502]; ACTR6 (BioGRID) [PMID 30804502]; ACTR8 (BioGRID) [PMID 27248496, 30804502]; ADAR (BioGRID) [PMID 30804502]; ADIPOQ (BIND) [PMID 15688037].
H4C1 interacts with ADNP (BioGRID) [PMID 30804502]; AFG1L (BIND) [PMID 15688035]; AFG2A (BioGRID) [PMID 30804502]; AFG2B (BioGRID) [PMID 30804502]; AFG3L2 (BioGRID) [PMID 30804502]; AGPAT2 (BioGRID) [PMID 30804502]; AGR2 (BioGRID) [PMID 30575818]; AHCTF1 (BioGRID) [PMID 30804502]; AHCYL1 (BioGRID) [PMID 35831314]; AHDC1 (BioGRID) [PMID 30804502]; AHNAK (BioGRID) [PMID 27248496, 30804502]; AHSA1 (IntAct) [PMID 24502978]; AIMP1 (BioGRID) [PMID 27248496]; AIMP2 (BioGRID) [PMID 30804502]; AKAP12 (BIND) [PMID 15688035]; AKAP8 (BioGRID) [PMID 30804502]; AKTIP (BioGRID) [PMID 27512140]; ALDH8A1 (BIND) [PMID 15688035]; ALYREF (BioGRID) [PMID 30804502]; ANAPC1 (BioGRID) [PMID 27248496, 30804502]; ANAPC10 (BioGRID) [PMID 30804502]; ANAPC15 (BioGRID) [PMID 30804502]; ANAPC16 (BioGRID) [PMID 30804502]; ANAPC2 (BioGRID) [PMID 30804502]; ANAPC5 (BioGRID) [PMID 30804502].
H4C1 interacts with ANAPC7 (BioGRID) [PMID 27248496, 30804502]; ANKRD11 (BioGRID) [PMID 30804502]; ANLN (BioGRID) [PMID 31586073]; ANP32A (BioGRID) [PMID 11163245, 15136563]; ANP32B (BioGRID) [PMID 18039846]; ANP32E (IntAct/BioGRID) [PMID 24463511, 27248496]; ANXA2 (BioGRID) [PMID 30804502]; AP2A1 (BioGRID) [PMID 30804502]; AP3B1 (BioGRID) [PMID 27248496]; APOBEC3C (BioGRID) [PMID 27248496]; APP (BioGRID) [PMID 21832049]; APTX (BioGRID) [PMID 30804502]; AR (BioGRID) [PMID 32814769]; ARAF (BioGRID) [PMID 29777862]; ARFIP1 (BioGRID) [PMID 22863883]; ARGLU1 (BioGRID) [PMID 30804502]; ARHGAP11A (BioGRID) [PMID 30804502]; ARHGAP24 (BioGRID) [PMID 36168627]; ARID1A (BioGRID) [PMID 27248496, 30804502]; ARID2 (BioGRID) [PMID 27248496]; ARID4A (BioGRID) [PMID 22247551, 30804502]; ARID4B (BioGRID) [PMID 30804502]; ARID5B (BioGRID) [PMID 30804502]; ARIH2 (BioGRID) [PMID 31253590]; ARL2 (BioGRID) [PMID 35844135].
H4C1 interacts with ARL6IP4 (BioGRID) [PMID 30804502]; ARL6IP6 (BioGRID) [PMID 30804502]; ARMC12 (BioGRID) [PMID 30026490]; ARNT (BioGRID) [PMID 30804502]; ARPC4 (BIND) [PMID 15688037]; ARRB1 (IntAct/BioGRID) [PMID 17620599]; ASB16 (BioGRID) [PMID 24337577]; ASB9 (BioGRID) [PMID 24337577]; ASF1A (BIND/IntAct/DIP/BioGRID) [PMID 15664198, 19862764, 20393127, 21724829, 22407294, 23075851 and 8 more]; ASF1B (IntAct/DIP/BioGRID) [PMID 20953179, 23075851, 24981860, 26167883, 28514442, 33961781 and 1 more]; ASH2L (BioGRID) [PMID 27248496, 30804502]; ASPH (BioGRID) [PMID 30804502]; ASXL1 (BioGRID) [PMID 36180891]; ASXL2 (BioGRID) [PMID 11742995, 17925393, 23431171, 26625199, 30804502, 36180891]; ASXL3 (BioGRID) [PMID 36180891]; ATAD2 (IntAct/BioGRID) [PMID 20855524, 24502978]; ATAD3A (BioGRID) [PMID 30804502]; ATAD5 (BioGRID) [PMID 27248496, 30804502]; ATF1 (BioGRID) [PMID 25192599, 30804502]; ATF2 (BioGRID) [PMID 30804502]; ATF3 (BioGRID) [PMID 30804502]; ATF7 (BioGRID) [PMID 30804502]; ATG5 (BioGRID) [PMID 33024031]; ATOH1 (IntAct) [PMID 25490446]; ATP1A1 (BioGRID) [PMID 27248496].
H4C1 interacts with ATP1A2 (IntAct/BioGRID) [PMID 28514442]; ATP1A4 (IntAct/BioGRID) [PMID 28514442]; ATP2A1 (IntAct/BioGRID) [PMID 28514442]; ATP2A2 (BioGRID) [PMID 30804502]; ATP5F1A (BioGRID) [PMID 30804502]; ATP5F1B (BioGRID) [PMID 30804502]; ATP5F1C (BioGRID) [PMID 30804502]; ATP5F1D (BioGRID) [PMID 30804502]; ATP5PD (BioGRID) [PMID 30804502]; ATP5PF (BioGRID) [PMID 30804502]; ATP5PO (BIND/BioGRID) [PMID 15345777, 30804502]; ATR (BioGRID) [PMID 30804502]; ATRX (IntAct/BioGRID) [PMID 23329831, 28514442, 30804502, 33961781]; ATXN7L2 (BioGRID) [PMID 30804502]; ATXN7L3 (BioGRID) [PMID 30804502]; AUP1 (BioGRID) [PMID 30804502]; AURKA (BioGRID) [PMID 30804502]; AURKB (BioGRID) [PMID 31586073]; BABAM1 (BioGRID) [PMID 30804502]; BABAM2 (BioGRID) [PMID 30804502]; BACH1 (BioGRID) [PMID 30804502]; BAG1 (BioGRID) [PMID 34428256]; BAG2 (BioGRID) [PMID 30804502]; BAGE3 (BIND) [PMID 15345777]; BANF1 (BioGRID) [PMID 30804502].
H4C1 interacts with BANP (BioGRID) [PMID 30804502]; BAP1 (BioGRID) [PMID 30804502, 35446349]; BARD1 (BioGRID) [PMID 30804502]; BASP1 (BioGRID) [PMID 27248496]; BAZ1A (BioGRID) [PMID 25533843, 27248496, 30804502]; BAZ1B (BioGRID) [PMID 30804502]; BAZ2A (BioGRID) [PMID 16085498, 30804502]; BAZ2B (BioGRID) [PMID 30804502]; BBX (BioGRID) [PMID 30804502]; BCAS2 (BioGRID) [PMID 30804502]; BCLAF1 (BioGRID) [PMID 30804502]; BCOR (BioGRID) [PMID 30804502]; BCORL1 (BioGRID) [PMID 30804502]; BEND3 (BioGRID) [PMID 30804502]; BHLHE40 (BioGRID) [PMID 30804502]; BIRC3 (BioGRID) [PMID 30948266]; BLM (BioGRID) [PMID 30804502]; BMAL1 (BioGRID) [PMID 30804502]; BMI1 (IntAct/BioGRID) [PMID 20601937, 24457600]; BPTF (IntAct/BioGRID) [PMID 21596426, 30804502]; BRCA1 (IntAct/BioGRID) [PMID 16628214, 30804502]; BRCC3 (BioGRID) [PMID 30804502]; BRD2 (BIND/IntAct/BioGRID) [PMID 14731392, 15688035, 17148447, 19766566, 20709061, 27248496 and 2 more]; BRD3 (BioGRID) [PMID 27248496, 30554943, 30804502]; BRD4 (IntAct/DIP/BioGRID) [PMID 12840145, 18500820, 19766566, 24361270, 24525235, 27248496 and 4 more].
H4C1 interacts with BRD7 (IntAct/BioGRID) [PMID 12489984, 27248496]; BRD8 (IntAct/BioGRID) [PMID 24463511, 30804502]; BRIX1 (BioGRID) [PMID 30804502]; BRMS1 (BioGRID) [PMID 30804502]; BRMS1L (BioGRID) [PMID 27248496, 30804502]; BRPF1 (IntAct) [PMID 25281266]; BRWD1 (BIND) [PMID 15345777]; BRWD3 (BioGRID) [PMID 31753913]; BTF3 (BioGRID) [PMID 33644029]; BTRC (BioGRID) [PMID 36199071]; BUB3 (BioGRID) [PMID 30804502]; BUD31 (BioGRID) [PMID 30804502]; C12orf43 (BioGRID) [PMID 30804502]; C14orf93 (BioGRID) [PMID 30804502]; C16orf87 (BioGRID) [PMID 30804502]; C17orf49 (BioGRID) [PMID 30804502]; C19orf53 (BioGRID) [PMID 30804502]; C1orf174 (BioGRID) [PMID 30804502]; C7orf50 (BioGRID) [PMID 30804502]; CABIN1 (BioGRID) [PMID 30804502]; CACNB3 (BIND) [PMID 15616580]; CACTIN (BioGRID) [PMID 30804502]; CAGE1 (BIND) [PMID 15688035]; CALM1 (BioGRID) [PMID 27248496, 30804502]; CALM2 (BioGRID) [PMID 27248496, 30804502].
H4C1 interacts with CALM3 (BioGRID) [PMID 27248496, 30804502]; CALR (BioGRID) [PMID 35831314]; CAMK2A (IntAct/BioGRID) [PMID 31980649]; CAMK2D (BioGRID) [PMID 27248496]; CAND1 (BioGRID) [PMID 21145461]; CARS1 (BioGRID) [PMID 22863883]; CASP8AP2 (BioGRID) [PMID 30804502]; CASZ1 (BioGRID) [PMID 30804502]; CBL (BioGRID) [PMID 36470425]; CBLL1 (BioGRID) [PMID 30804502]; CBX1 (IntAct/BioGRID) [PMID 21888893, 24981860, 27248496]; CBX2 (IntAct/BioGRID) [PMID 21282530]; CBX3 (IntAct/DIP/BioGRID) [PMID 14578449, 21531907, 21888893, 24981860, 27248496, 30804502]; CBX4 (BioGRID) [PMID 21282530, 30804502]; CBX5 (IntAct/DIP/BioGRID) [PMID 11336697, 15306854, 18404153, 21531907, 21888893, 24981860 and 3 more]; CBX6 (IntAct) [PMID 21282530]; CBX7 (BioGRID) [PMID 16537902]; CBX8 (IntAct/DIP/BioGRID) [PMID 21282530, 21531907, 30804502]; CCAR1 (BioGRID) [PMID 30804502]; CCAT1 (BioGRID) [PMID 34431227]; CCDC12 (BioGRID) [PMID 30804502]; CCDC14 (BIND) [PMID 15688037]; CCDC8 (BioGRID) [PMID 24711643]; CCDC86 (BioGRID) [PMID 27248496, 30804502]; CCN2 (BIND) [PMID 15688035].
H4C1 interacts with CCNA2 (BIND) [PMID 15616580]; CCNB2 (BioGRID) [PMID 30804502]; CCND2 (BIND) [PMID 15616580]; CCNF (BioGRID) [PMID 33729478, 36114006]; CCT2 (BioGRID) [PMID 27248496]; CD247 (IntAct) [PMID 24502978]; CD2BP2 (BioGRID) [PMID 30804502]; CDAN1 (BioGRID) [PMID 24981860]; CDC16 (BioGRID) [PMID 27248496, 30804502]; CDC23 (BioGRID) [PMID 27248496, 30804502]; CDC26 (BioGRID) [PMID 30804502]; CDC27 (BioGRID) [PMID 30804502]; CDC40 (BioGRID) [PMID 30804502]; CDC5L (BioGRID) [PMID 30804502]; CDC6 (BioGRID) [PMID 30804502]; CDC73 (BioGRID) [PMID 30804502]; CDCA2 (BioGRID) [PMID 30804502]; CDCA3 (BIND) [PMID 15616580]; CDCA5 (BioGRID) [PMID 30804502]; CDCA7L (BioGRID) [PMID 30804502]; CDK1 (BioGRID) [PMID 21840486]; CDK13 (BioGRID) [PMID 30804502]; CDK2 (BioGRID) [PMID 21840486]; CDK2AP1 (BioGRID) [PMID 30804502]; CDK4 (BIND) [PMID 15616580].
H4C1 interacts with CDK5RAP2 (BioGRID) [PMID 29162697]; CDK7 (BioGRID) [PMID 36042349]; CDK9 (BioGRID) [PMID 26209609]; CDKAL1 (BioGRID) [PMID 30804502]; CDKN1A (BIND) [PMID 15688035, 15710329, 15765097]; CDKN1B (BIND) [PMID 15616580]; CDY2A (IntAct/BioGRID) [PMID 24981860]; CDY2B (IntAct/BioGRID) [PMID 24981860]; CDYL (BioGRID) [PMID 30804502]; CEBPA (BioGRID) [PMID 30804502]; CEBPB (BioGRID) [PMID 30804502]; CEBPD (BioGRID) [PMID 30804502]; CEBPG (BioGRID) [PMID 30804502]; CEBPZ (BioGRID) [PMID 30804502]; CELF1 (BioGRID) [PMID 27248496, 30804502]; CENPA (IntAct/DIP/BioGRID) [PMID 15009096, 16622419, 19410544, 20080577, 20739937, 21478274 and 5 more]; CENPE (BIND) [PMID 15616580]; CENPF (BioGRID) [PMID 30804502]; CENPQ (IntAct/BioGRID) [PMID 26496610]; CENPS (BioGRID) [PMID 30804502]; CENPV (BioGRID) [PMID 30804502]; CENPX (BioGRID) [PMID 30804502]; CEP250 (BioGRID) [PMID 23443559]; CEP290 (BioGRID) [PMID 30804502]; CEP57 (BioGRID) [PMID 23443559].
H4C1 interacts with CERS2 (BioGRID) [PMID 30804502]; CETN2 (BioGRID) [PMID 27248496, 30804502]; CFAP298 (BIND) [PMID 15345777]; CFAP300 (IntAct/BioGRID) [PMID 30021884]; CFLAR (IntAct) [PMID 24502978]; CFTR (IntAct) [PMID 29924966, 36012204]; CGAS (BIND) [PMID 15688035]; CHAF1A (IntAct/BioGRID) [PMID 21724829, 22228774, 24981860, 28514442, 30804502, 33961781 and 1 more]; CHAF1B (IntAct/BioGRID) [PMID 21724829, 24981860, 28514442, 30804502, 33961781, 35831314]; CHAMP1 (IntAct/BioGRID) [PMID 24981860, 27248496, 30804502]; CHCHD1 (BioGRID) [PMID 32877691]; CHD1L (BioGRID) [PMID 30804502]; CHD2 (BioGRID) [PMID 30804502]; CHD3 (BioGRID) [PMID 27248496, 28977666, 30804502]; CHD4 (BioGRID) [PMID 28977666, 30804502, 32251276, 32744500]; CHD6 (BioGRID) [PMID 30804502]; CHD7 (BioGRID) [PMID 27248496, 30804502]; CHD8 (BioGRID) [PMID 27248496]; CHD9 (BioGRID) [PMID 27248496]; CHERP (BioGRID) [PMID 30804502]; CHMP4B (BioGRID) [PMID 31586073]; CHRAC1 (BioGRID) [PMID 30804502]; CHTOP (BioGRID) [PMID 30804502]; CIC (BioGRID) [PMID 29844126, 30804502]; CIITA (BIND) [PMID 15502823].
H4C1 interacts with CIT (BioGRID) [PMID 31586073]; CITED2 (BIND) [PMID 15688035]; CIZ1 (BioGRID) [PMID 30804502]; CKAP2 (BioGRID) [PMID 30804502]; CKAP4 (BioGRID) [PMID 30804502, 34079125]; CKAP5 (BioGRID) [PMID 30804502]; CLASP2 (BIND) [PMID 15688037]; CLASRP (BioGRID) [PMID 30804502]; CLN6 (BioGRID) [PMID 30804502]; CLOCK (BioGRID) [PMID 30804502]; CLU (BIND) [PMID 15765097]; CMAS (BioGRID) [PMID 30804502]; CMTR1 (BioGRID) [PMID 30320910]; CNGB3 (BIND) [PMID 15765097]; CNOT1 (BioGRID) [PMID 27248496]; CNR1 (BIND) [PMID 15688035]; COIL (BioGRID) [PMID 30804502]; COL23A1 (IntAct/BioGRID) [PMID 30021884]; COPA (BioGRID) [PMID 30804502]; COPB1 (BioGRID) [PMID 27248496]; COPE (BioGRID) [PMID 27248496]; COPRS (IntAct/BioGRID) [PMID 18404153]; COPS2 (BioGRID) [PMID 17339334]; COPS5 (BioGRID) [PMID 21145461]; COX5A (BioGRID) [PMID 30804502].
H4C1 interacts with CPSF1 (BioGRID) [PMID 30804502]; CPSF2 (BioGRID) [PMID 27248496, 30804502]; CPSF3 (BioGRID) [PMID 30804502]; CPSF4 (BioGRID) [PMID 30804502]; CPSF7 (BioGRID) [PMID 30804502]; CPT1A (BioGRID) [PMID 30804502]; CRB2 (BioGRID) [PMID 17190600]; CREB1 (BioGRID) [PMID 30804502]; CREB3L2 (BioGRID) [PMID 30804502]; CREBBP (IntAct/DIP/BioGRID) [PMID 10097092, 11163245, 12566391, 12665567, 14720327, 15005629 and 4 more]; CREM (BioGRID) [PMID 30804502]; CRY1 (IntAct) [PMID 23133559]; CRYZL1 (BIND) [PMID 15345777]; CSE1L (BioGRID) [PMID 27248496]; CSTF2 (BioGRID) [PMID 30804502]; CTAG2 (BIND) [PMID 15765097]; CTBP1 (IntAct) [PMID 31041561]; CTCF (BioGRID) [PMID 30804502]; CTDP1 (BioGRID) [PMID 35831314]; CTDSPL (BIND) [PMID 15688037]; CTDSPL2 (BioGRID) [PMID 30804502]; CTNNB1 (BioGRID) [PMID 27684187]; CTNNBL1 (BioGRID) [PMID 21385873]; CTR9 (BioGRID) [PMID 30804502]; CUL1 (BioGRID) [PMID 22863883, 30804502].
H4C1 interacts with CUL2 (BioGRID) [PMID 21145461]; CUL3 (BioGRID) [PMID 21145461, 35563538]; CUL4A (BioGRID) [PMID 30804502]; CUL4B (BioGRID) [PMID 28225217]; CUL5 (BioGRID) [PMID 21145461]; CUL7 (BioGRID) [PMID 24711643]; CUL9 (BioGRID) [PMID 33705438]; CUX1 (BioGRID) [PMID 27248496, 30804502]; CWC15 (BioGRID) [PMID 30804502]; CXCL10 (BIND) [PMID 15616580]; CXCL8 (BIND) [PMID 15616580]; CXXC1 (BioGRID) [PMID 18082152, 30804502]; CXXC5 (BioGRID) [PMID 30804502]; CYLD (BioGRID) [PMID 27591049]; CYP17A1 (IntAct) [PMID 22927646]; DAG1 (IntAct) [PMID 30914516]; DAXX (IntAct/DIP/BioGRID) [PMID 12140263, 19862764, 21724829, 23075851, 23142979, 24981860 and 6 more]; DBN1 (BioGRID) [PMID 27248496]; DCLRE1A (BioGRID) [PMID 30804502]; DCLRE1B (BioGRID) [PMID 30804502]; DCN (BIND) [PMID 15616580]; DCTN1 (BioGRID) [PMID 27248496]; DDA1 (BioGRID) [PMID 37689310]; DDB1 (IntAct/BioGRID) [PMID 27248496, 30804502, 31142837]; DDB2 (IntAct/BioGRID) [PMID 27248496, 30804502, 31142837].
H4C1 interacts with DDOST (BioGRID) [PMID 30804502]; DDRGK1 (BioGRID) [PMID 32807901]; DDX1 (BioGRID) [PMID 27248496]; DDX11 (BIND) [PMID 15616580]; DDX17 (BioGRID) [PMID 30804502]; DDX18 (BioGRID) [PMID 30804502]; DDX21 (BioGRID) [PMID 30804502]; DDX23 (BioGRID) [PMID 30804502]; DDX24 (BioGRID) [PMID 27248496, 30804502, 35864588]; DDX39B (BioGRID) [PMID 30804502]; DDX3X (IntAct/BioGRID) [PMID 22810585, 30804502]; DDX41 (BioGRID) [PMID 30804502]; DDX42 (BioGRID) [PMID 30804502]; DDX46 (BioGRID) [PMID 30804502]; DDX47 (BioGRID) [PMID 30804502]; DDX5 (BioGRID) [PMID 30804502]; DDX50 (BioGRID) [PMID 30804502]; DDX51 (BioGRID) [PMID 30804502]; DDX52 (BioGRID) [PMID 27248496, 30804502]; DDX54 (BioGRID) [PMID 30804502]; DDX56 (BioGRID) [PMID 30804502]; DEAF1 (BioGRID) [PMID 30804502]; DEK (IntAct/BioGRID) [PMID 12140263, 16696975, 30804502]; DENND3 (IntAct/BioGRID) [PMID 30021884]; DENND6A (BioGRID) [PMID 34079125].
H4C1 interacts with DENR (BioGRID) [PMID 27248496]; DERL1 (BioGRID) [PMID 28137758, 30804502]; DHCR24 (BioGRID) [PMID 30804502]; DHFR2 (BioGRID) [PMID 34079125]; DHX15 (BioGRID) [PMID 30804502]; DHX33 (BioGRID) [PMID 30804502]; DHX38 (BioGRID) [PMID 30804502]; DHX8 (BioGRID) [PMID 30804502]; DHX9 (IntAct/BioGRID) [PMID 24502978, 27248496, 30804502]; DIDO1 (BioGRID) [PMID 30804502]; DKC1 (BioGRID) [PMID 27248496, 30804502]; DLGAP5 (BioGRID) [PMID 30804502]; DMAP1 (IntAct/BioGRID) [PMID 24463511, 30804502]; DNAJA1 (BioGRID) [PMID 27248496, 30804502]; DNAJA2 (IntAct/BioGRID) [PMID 19862764, 27248496, 30804502]; DNAJA3 (BioGRID) [PMID 30804502]; DNAJC1 (BioGRID) [PMID 30804502]; DNAJC19 (BioGRID) [PMID 30804502]; DNAJC28 (BIND) [PMID 15345777]; DNAJC9 (BioGRID) [PMID 19862764, 27248496, 30804502, 33957083, 35271311]; DNASE1L3 (IntAct) [PMID 24502978]; DNHD1 (IntAct) [PMID 24502978]; DNM2 (BioGRID) [PMID 27248496]; DNMT1 (IntAct/BioGRID) [PMID 30021884, 30804502]; DNMT3L (BioGRID) [PMID 17687327].
H4C1 interacts with DNTTIP1 (BioGRID) [PMID 30804502]; DNTTIP2 (BioGRID) [PMID 12786946, 30804502]; DOCK5 (BioGRID) [PMID 30804502]; DPF2 (BioGRID) [PMID 28533407, 29429572]; DPF3 (IntAct) [PMID 18765789]; DPM1 (BioGRID) [PMID 30804502]; DPY30 (BioGRID) [PMID 27248496, 30804502]; DR1 (BioGRID) [PMID 30804502]; DSCAM (BIND) [PMID 15345777]; DSP (BioGRID) [PMID 30804502]; DST (BioGRID) [PMID 30804502]; DTX2 (IntAct/BioGRID) [PMID 30021884]; DTX3L (BioGRID) [PMID 19818714]; DYNC1I2 (BioGRID) [PMID 27248496]; DYNLL1 (BioGRID) [PMID 30804502]; DYRK1A (BioGRID) [PMID 10644696]; E2F6 (BioGRID) [PMID 30804502]; E4F1 (BioGRID) [PMID 30804502]; EBAG9 (BIND) [PMID 15765097]; EBNA1BP2 (BioGRID) [PMID 30804502]; ECT2 (BioGRID) [PMID 31586073]; EDC4 (BioGRID) [PMID 27248496]; EEA1 (BioGRID) [PMID 27248496]; EED (BioGRID) [PMID 24457600, 30804502]; EEF1A1 (BIND) [PMID 15688035].
H4C1 interacts with EEF1E1 (BioGRID) [PMID 30804502]; EEF1G (IntAct) [PMID 24502978]; EFTUD2 (BioGRID) [PMID 28515276, 30804502]; EGFR (IntAct) [PMID 24189400]; EHMT1 (BioGRID) [PMID 30804502, 33961781]; EHMT2 (BioGRID) [PMID 30804502, 33961781]; EI24 (BioGRID) [PMID 30804502]; EID1 (BioGRID) [PMID 11964378]; EIF3E (BioGRID) [PMID 27248496]; EIF3L (BioGRID) [PMID 35831314]; EIF4A3 (IntAct/BioGRID) [PMID 23084401, 27248496, 30804502]; EIF4B (BioGRID) [PMID 29228324]; EIF4G2 (BioGRID) [PMID 30804502]; EIF5A (IntAct) [PMID 24502978]; EIF6 (BioGRID) [PMID 30804502]; ELAVL1 (BioGRID) [PMID 30804502]; ELF2 (BioGRID) [PMID 30804502]; ELF4 (BioGRID) [PMID 30804502]; ELK4 (IntAct/BioGRID) [PMID 31980649]; ELOB (BioGRID) [PMID 30804502]; ELOC (BioGRID) [PMID 30804502]; ELOVL1 (BioGRID) [PMID 30804502]; ELP3 (BioGRID) [PMID 11818576]; EMD (BioGRID) [PMID 30804502]; EME1 (BioGRID) [PMID 30804502].
H4C1 interacts with EMSY (BioGRID) [PMID 30804502]; EMX2 (IntAct/BioGRID) [PMID 30021884]; ENO2 (BIND) [PMID 15616580]; ENPP2 (BIND) [PMID 15765097]; ENY2 (BioGRID) [PMID 30804502]; EP300 (BIND/BioGRID) [PMID 8945521, 10607594, 11163245, 11689053, 11689448, 11691934 and 33 more]; EP400 (IntAct/BioGRID) [PMID 24463511, 27248496, 30804502]; EPB41L2 (BioGRID) [PMID 27248496]; EPC1 (IntAct/BioGRID) [PMID 24463511, 30804502]; EPC2 (IntAct/BioGRID) [PMID 24463511, 30804502]; EPHA3 (BIND) [PMID 15688037]; EPN1 (BioGRID) [PMID 35271311]; EPOP (BioGRID) [PMID 30804502]; EPPK1 (BioGRID) [PMID 27248496]; EPRS1 (BioGRID) [PMID 27248496, 30804502]; EPS15 (BioGRID) [PMID 19380743]; ERC1 (BIND) [PMID 15616580]; ERCC6 (BioGRID) [PMID 11003660]; ERF (BioGRID) [PMID 30804502]; ERH (BioGRID) [PMID 27248496, 30804502]; ESCO1 (BioGRID) [PMID 30804502]; ESR2 (IntAct/BioGRID) [PMID 21182203, 21951318]; ESYT2 (BioGRID) [PMID 30804502]; ETAA1 (IntAct/BioGRID) [PMID 26496610]; EVA1C (BIND) [PMID 15345777].
H4C1 interacts with EWSR1 (IntAct/BioGRID) [PMID 24502978, 30804502]; EXO1 (BioGRID) [PMID 30804502, 32966758]; EXOC2 (BioGRID) [PMID 27248496]; EXOC3 (BioGRID) [PMID 27248496]; EXOC4 (BioGRID) [PMID 27248496]; EXOC7 (BioGRID) [PMID 27248496]; EXOSC1 (BioGRID) [PMID 30804502]; EXOSC10 (BioGRID) [PMID 30804502]; EXOSC2 (BioGRID) [PMID 30804502]; EXOSC3 (BioGRID) [PMID 30804502]; EXOSC4 (BioGRID) [PMID 30804502]; EXOSC6 (BioGRID) [PMID 30804502]; EXT1 (BIND) [PMID 15765097]; EYA4 (BioGRID) [PMID 30804502]; EZH2 (BioGRID) [PMID 24457600, 27248496, 30804502, 36517590]; EZR (BIND) [PMID 15688035]; FA2H (BioGRID) [PMID 30804502]; FAAP24 (BioGRID) [PMID 30804502]; FADS1 (BioGRID) [PMID 30804502]; FAF1 (BioGRID) [PMID 22863883]; FANCA (BioGRID) [PMID 30804502]; FANCD2 (BioGRID) [PMID 22828868, 31180492]; FANCM (BioGRID) [PMID 30804502]; FAU (BioGRID) [PMID 30804502]; FBL (BioGRID) [PMID 27248496, 30804502].
H4C1 interacts with FBP1 (BioGRID) [PMID 32041737]; FBXL6 (BioGRID) [PMID 30804502]; FBXO11 (BioGRID) [PMID 30804502]; FBXO28 (BioGRID) [PMID 30804502]; FBXO6 (BioGRID) [PMID 22268729]; FBXO8 (BIND) [PMID 15616580]; FBXW7 (BioGRID) [PMID 33658012]; FEN1 (DIP) [PMID 26751069]; FGF2 (BIND) [PMID 15616580]; FGFR1 (BIND) [PMID 15765097]; FH (IntAct/DIP/BioGRID) [PMID 26237645]; FHIT (BIND) [PMID 15688037]; FHL2 (BioGRID) [PMID 30804502]; FIP1L1 (BioGRID) [PMID 30804502]; FIZ1 (BioGRID) [PMID 30804502]; FKBP11 (BioGRID) [PMID 30804502]; FKBP14 (IntAct/BioGRID) [PMID 19862764]; FLYWCH1 (BioGRID) [PMID 30804502]; FMR1 (BioGRID) [PMID 30804502]; FN1 (BioGRID) [PMID 19738201]; FNBP4 (BioGRID) [PMID 30804502]; FNDC3A (BioGRID) [PMID 32963011]; FOLR1 (BioGRID) [PMID 34185411]; FOS (BioGRID) [PMID 30804502]; FOSL1 (BioGRID) [PMID 30804502].
H4C1 interacts with FOSL2 (BioGRID) [PMID 30804502]; FOXC1 (BioGRID) [PMID 30804502]; FOXK1 (BioGRID) [PMID 30804502]; FOXK2 (BioGRID) [PMID 30804502]; FOXL2 (BioGRID) [PMID 30804502]; FOXO1 (BioGRID) [PMID 36964488]; FOXO3 (BIND) [PMID 15688035]; FOXP4 (BIND) [PMID 15688035]; FRG1 (BioGRID) [PMID 30804502]; FTSJ3 (BioGRID) [PMID 30804502]; FUBP3 (BioGRID) [PMID 30804502]; FUS (IntAct/BioGRID) [PMID 25192599, 27460707, 30804502]; FYTTD1 (BioGRID) [PMID 30804502]; G2E3 (BioGRID) [PMID 30804502]; GABARAP (IntAct) [PMID 20562859]; GABARAPL1 (IntAct) [PMID 20562859]; GABARAPL2 (IntAct) [PMID 20562859]; GAP43 (BIND/BioGRID) [PMID 15688037, 33961781]; GAPDH (BIND/IntAct) [PMID 15616580, 25417112]; GAR1 (BioGRID) [PMID 30804502]; GARS1 (BioGRID) [PMID 22863883]; GART (BIND) [PMID 15345777]; GATA2 (BioGRID) [PMID 30804502]; GATA6 (BioGRID) [PMID 30804502]; GATAD1 (BioGRID) [PMID 30804502].
H4C1 interacts with GATAD2A (BioGRID) [PMID 16415179, 30804502]; GATAD2B (BioGRID) [PMID 16415179, 30804502]; GCG (BioGRID) [PMID 30713523]; GET1 (BIND) [PMID 15345777]; GFPT1 (BioGRID) [PMID 22863883]; GJA1 (BIND) [PMID 15688035]; GJB1 (BIND) [PMID 15616580]; GLDC (BioGRID) [PMID 34244482]; GLI1 (IntAct) [PMID 25490446]; GLYR1 (BioGRID) [PMID 30804502]; GNAS (BioGRID) [PMID 33961781]; GNB2 (BioGRID) [PMID 23326349]; GNL3 (BioGRID) [PMID 30804502]; GOSR1 (BioGRID) [PMID 30804502]; GPATCH1 (BioGRID) [PMID 30804502]; GPATCH4 (BioGRID) [PMID 30804502]; GPATCH8 (BioGRID) [PMID 30804502]; GPS2 (BioGRID) [PMID 30804502]; GRB2 (IntAct/BioGRID) [PMID 12577067, 19380743, 31980649]; GRWD1 (BioGRID) [PMID 30804502]; GSG1 (BIND) [PMID 15616580]; GSK3A (IntAct/BioGRID) [PMID 30824926]; GSK3B (IntAct/BioGRID) [PMID 30824926]; GSTP1 (BIND) [PMID 15765097]; GTF2E2 (BIND) [PMID 15765097].
H4C1 interacts with GTF2I (BioGRID) [PMID 27248496, 30804502]; GTF2IRD1 (BioGRID) [PMID 30804502]; GTF3C1 (BioGRID) [PMID 27248496, 30804502]; GTF3C2 (BioGRID) [PMID 30804502]; GTF3C3 (BioGRID) [PMID 27248496]; GTF3C4 (BioGRID) [PMID 27248496, 30804502]; GTF3C5 (BioGRID) [PMID 30804502]; GTPBP4 (BioGRID) [PMID 30804502]; H1-0 (BioGRID) [PMID 30804502, 35271311]; H1-1 (IntAct/BioGRID) [PMID 30021884]; H1-10 (BioGRID) [PMID 30804502]; H1-2 (IntAct/BioGRID) [PMID 27248496, 30021884, 30804502]; H1-4 (IntAct/BioGRID) [PMID 17540172, 30804502]; H1-5 (IntAct/BioGRID) [PMID 30021884, 30804502]; H1-6 (BioGRID) [PMID 30804502]; H2AC1 (IntAct) [PMID 27992841]; H2AC11 (IntAct/BioGRID) [PMID 24463511, 33961781]; H2AC12 (IntAct/DIP) [PMID 26237645, 30021884]; H2AC13 (IntAct/BioGRID) [PMID 24463511, 33961781]; H2AC14 (IntAct/BioGRID) [PMID 30021884]; H2AC15 (IntAct/BioGRID) [PMID 24463511, 33961781]; H2AC16 (IntAct/BioGRID) [PMID 24463511, 33961781]; H2AC17 (IntAct/BioGRID) [PMID 24463511, 33961781]; H2AC18 (BioGRID) [PMID 27248496]; H2AC19 (BioGRID) [PMID 27248496].
H4C1 interacts with H2AC20 (BioGRID) [PMID 8598932, 14578449, 22467210, 33961781]; H2AC21 (IntAct/BioGRID) [PMID 27248496, 30021884, 33961781]; H2AC25 (BioGRID) [PMID 30804502]; H2AC4 (IntAct/DIP/BioGRID) [PMID 20498094, 21743476, 27248496, 29643506, 30021884, 30287617 and 3 more]; H2AC6 (BIND) [PMID 15688035]; H2AC7 (IntAct/BioGRID) [PMID 27992841, 30804502]; H2AC8 (IntAct/DIP/BioGRID) [PMID 20498094, 21743476, 27248496, 29643506, 30021884, 30287617 and 3 more]; H2AX (IntAct/BioGRID) [PMID 16522924, 18285460, 20000738, 20224553, 24981860, 26095369 and 5 more]; H2AZ1 (BIND/IntAct/DIP/BioGRID) [PMID 11101893, 22493515, 24463511, 26237645, 27248496, 35271311]; H2AZ2 (IntAct/BioGRID) [PMID 24502978, 30804502]; H2BC1 (IntAct) [PMID 27992841]; H2BC10 (IntAct/DIP/BioGRID) [PMID 24463511, 26237645, 27992841, 34079125]; H2BC11 (BIND/IntAct/DIP/BioGRID) [PMID 15688035, 20498094, 21743476, 24981860, 27248496, 29643506 and 3 more]; H2BC12 (BioGRID) [PMID 27248496, 30804502]; H2BC12L (IntAct/BioGRID) [PMID 30021884]; H2BC13 (BIND/IntAct/BioGRID) [PMID 15688035, 30021884]; H2BC14 (IntAct/BioGRID) [PMID 30021884, 30804502, 35831314]; H2BC15 (BioGRID) [PMID 30804502]; H2BC17 (BioGRID) [PMID 27248496, 33961781]; H2BC18 (IntAct/BioGRID) [PMID 30021884]; H2BC20P (IntAct/BioGRID) [PMID 30021884]; H2BC21 (IntAct/BioGRID) [PMID 14578449, 30021884, 35271311]; H2BC3 (DIP/BioGRID) [PMID 25533843, 26237645, 27248496, 35938192]; H2BC4 (IntAct/DIP/BioGRID) [PMID 24463511, 26237645, 27992841, 34079125]; H2BC5 (IntAct/BioGRID) [PMID 27248496, 30021884, 30804502, 33961781].
H4C1 interacts with H2BC6 (IntAct/DIP/BioGRID) [PMID 24463511, 26237645, 27992841, 34079125]; H2BC7 (IntAct/DIP/BioGRID) [PMID 24463511, 26237645, 27992841, 34079125]; H2BC8 (IntAct/DIP/BioGRID) [PMID 24463511, 26237645, 27992841, 34079125]; H2BC9 (IntAct/BioGRID) [PMID 30021884, 30804502]; H3-3A (IntAct/DIP/BioGRID) [PMID 14718166, 21596426, 21724829, 23075851, 23142979, 24183680 and 8 more]; H3-3B (IntAct/DIP/BioGRID) [PMID 14718166, 21596426, 21724829, 23075851, 23142979, 24183680 and 8 more]; H3-4 (IntAct/DIP/BioGRID) [PMID 20498094, 20953179, 30021884]; H3-7 (BioGRID) [PMID 30021884, 33961781]; H3C1 (IntAct/DIP/BioGRID) [PMID 8598932, 12079350, 14578449, 14718166, 16622419, 18571423 and 25 more]; H3C10 (IntAct/DIP/BioGRID) [PMID 8598932, 12079350, 14578449, 14718166, 16622419, 18571423 and 25 more]; H3C11 (IntAct/DIP/BioGRID) [PMID 8598932, 12079350, 14578449, 14718166, 16622419, 18571423 and 25 more]; H3C12 (IntAct/DIP/BioGRID) [PMID 8598932, 12079350, 14578449, 14718166, 16622419, 18571423 and 25 more]; H3C13 (IntAct/DIP/BioGRID) [PMID 21596426, 23075851, 26167883, 27248496, 29104064, 30021884 and 1 more]; H3C14 (IntAct/DIP/BioGRID) [PMID 21596426, 23075851, 26167883, 27248496, 29104064, 30021884 and 1 more]; H3C15 (IntAct/DIP/BioGRID) [PMID 21596426, 23075851, 26167883, 27248496, 29104064, 30021884 and 1 more]; H3C2 (IntAct/DIP/BioGRID) [PMID 8598932, 12079350, 14578449, 14718166, 16622419, 18571423 and 25 more]; H3C3 (IntAct/DIP/BioGRID) [PMID 8598932, 12079350, 14578449, 14718166, 16622419, 18571423 and 25 more]; H3C4 (IntAct/DIP/BioGRID) [PMID 8598932, 12079350, 14578449, 14718166, 16622419, 18571423 and 25 more]; H3C6 (IntAct/DIP/BioGRID) [PMID 8598932, 12079350, 14578449, 14718166, 16622419, 18571423 and 25 more]; H3C7 (IntAct/DIP/BioGRID) [PMID 8598932, 12079350, 14578449, 14718166, 16622419, 18571423 and 25 more]; H3C8 (IntAct/DIP/BioGRID) [PMID 8598932, 12079350, 14578449, 14718166, 16622419, 18571423 and 25 more]; HADHA (BioGRID) [PMID 27248496, 30804502]; HADHB (BioGRID) [PMID 30804502]; HAT1 (IntAct/DIP/BioGRID) [PMID 9427644, 19862764, 22228774, 22615379, 28514442, 29104064 and 2 more]; HCFC1 (BioGRID) [PMID 30804502].
H4C1 interacts with HCFC2 (BioGRID) [PMID 30804502]; HDAC1 (IntAct/DIP/BioGRID) [PMID 10220385, 14578449, 21531907, 21983900, 24722339, 26496610 and 2 more]; HDAC2 (IntAct/DIP/BioGRID) [PMID 12140263, 12626569, 21531907, 24722339, 30804502, 35271311]; HDAC3 (BioGRID) [PMID 15832170, 24722339, 30804502]; HDAC4 (IntAct) [PMID 10220385]; HDAC5 (IntAct/BioGRID) [PMID 10220385, 21081666]; HDAC6 (IntAct/BioGRID) [PMID 10220385, 21090589, 35676659]; HDAC7 (BIND) [PMID 15616580]; HDAC8 (BioGRID) [PMID 10926844, 21499270]; HDAC9 (BioGRID) [PMID 12590135]; HDGF (IntAct/BioGRID) [PMID 21907836]; HDGFL2 (BioGRID) [PMID 30804502]; HEATR1 (BioGRID) [PMID 30804502]; HELLS (BioGRID) [PMID 30804502]; HELQ (IntAct/BioGRID) [PMID 24981860]; HERPUD1 (BIND) [PMID 15765097]; HERPUD2 (BioGRID) [PMID 20943666]; HES5 (IntAct) [PMID 25490446]; HES7 (BioGRID) [PMID 30804502]; HESX1 (BIND) [PMID 15688037]; HEXIM1 (BioGRID) [PMID 29845934]; HEY1 (BIND) [PMID 15765097]; HIF1A (BioGRID) [PMID 27320910, 30804502]; HIGD1A (BioGRID) [PMID 30804502]; HIRA (BioGRID) [PMID 21724829, 30804502, 33961781].